PMC9538974-JCB 202111137 TableS3.xlsx-AD16 EX527 Up Genes GO BP-Unnamed 61
Homo sapiens, Enrichr library Rummagene signatures

Study: PMC9538974
Set type: gene sets mined from supplementary tables of open-access papers
Resource: https://rummagene.com/

Labelled up (16):
ATP1A1, EPHB4, CDH4, VAV3, SCG2, AXL, ABR, ALOX15B, SKI, MINK1, STX3, PPARA, CRYAB, GNAQ, PRKG1, PKD1
